# MYRFL (myelin regulatory factor like)

Organism: Homo sapiens
Source: ChEA3 tissue library, cervix
Content: genes co-expressed with the factor in samples of this tissue

Co-expressed genes (300):
OR2A12, TRAV19, QTRT1P1, OR8D4, HOMER2P2, GJA8, GCNT1P2, MTCO2P3, OR9K1P, RP4-655L22.5, RP11-726G23.10, HPRT1P2, MTND1P20, OR5D15P, TRIM77, OR5G4P, AC005539.2, RP11-782E2.2, OR8C1P, AC006499.7, ELK2AP, POLR2CP1, FTH1P27, RP11-69L16.3, RP11-166J5.1,
PRKACG, RP1-253B10.1, ACTG1P4, FGFR3P6, RPL12P22, RP11-368M16.10, MPC1L, HMGB3P3, RP11-272G22.3, RBM22P13, IFITM8P, PIN1P1, MORC1, BRWD1P3, RP11-342F21.1, RP11-571E6.1, LLPAC-136A2.1, AKR1B1P7, AKR1B1P4, MTND6P2, CHAT, RP11-274M17.1, PRPS1L1, RP11-973N13.2, ATP5PDP2,
OR2A14, SLN, RP1-161C16.1, RP4-560B9.4, HMGB3P10, RP11-10G15.4, PAWRP1, NACAP5, KRT18P46, RP11-129H15.4, CEACAMP4, TGM7, H1-7, RP4-718P11.1, TAS2R9, ZKSCAN8P2, RP11-419N10.5, PDHA2, TDGP1, RP11-713C19.2, KRT125P, HJV, ADIPOR1P2, MMP27, OR13C6P,
KRT19P3, RP11-325P15.1, IMPDH1P10, PGBP, CTBP2P7, PDLIM1P2, CTD-2509G16.3, RPL31P15, RPS5P3, EEF1DP4, PKMP2, HMGA1P6, HNRNPA1P24, RP4-612B18.3, CTD-2620I22.2, RP11-348H3.2, RP11-118B18.3, TAS2R62P, TXNP5, ATP5PBP6, YBX1P5, MRGPRE, ASS1P4, RPL23P11, AC006195.2,
RPL5P10, CCT4P1, OR13A1, IRX2-DT, PRODH2, ABCD1P2, RPL18AP15, NOBOX, AC005014.5, MTND4P10, CCDC177, MTHFD2P6, PTPN2P2, TRAV41, C1orf94, AGTR2, AHCYP4, IGHV3-47, HOMER2P1, RP13-228J13.8, RPL32P9, RP11-1166P10.7, HDGFL1, LYPD3, RP11-10I6.2,
RPL30P7, RPL17P37, AC004066.2, VWC2L, AC005336.5, RP11-577N1.2, AC011999.1, RTL9, SBF1P1, AP000705.6, RBMXL2, RP11-195C7.2, GAPDHP52, PTCHD3P3, RPSAP75, CFL1P4, CXXC1, RP11-341B24.3, IRX1, GUCA1C, RP11-1H15.1, ELSPBP1, RHOQP2, AVPR1B, RP1-149A16.16,
AC009517.2, MTND4P13, PDLIM1P1, NT5CP2, RP11-201K10.3, TECRP2, CCDC182, ZBED1, HBZ, AC003005.4, FTLP14, TUBB8P3, ALDOAP1, RP11-460N20.7, DNASE2B, CTD-2515C13.1, MBD3L1, PRTN3, RP11-215D10.1, CDCA4P2, ADAT3, SNAPC5P1, FADS2B, RP11-244F12.1, OCA2,
YBX2P1, CH507-9B2.2, OSTCP5, OR1L8, MTCO1P18, KIRREL2, RP11-541E12.1, RP4-654H19.2, ERAS, FAM8A6P, RPL7AP25, ABCF2P1, RPS2P24, ELOVL3, PDYN, CTD-2200P10.1, PPIAP22, TUBBP10, VDAC1P5, AP000275.64, RP11-419C19.1, MORF4L2P1, GRAMD4P8, AC009065.1, AC004076.9,
DIPK1C, RP5-1121H13.1, ZNF474, KRT18P45, OLIG2, LAPTM4BP1, SLC25A6P2, RP11-53I6.1, ANKRD26P1, CTA-714B7.4, RPL19P18, SH2D4B, SPATA31F3, RP11-529A4.4, RP5-828K20.1, RP1-317E23.6, NUDT17, KBTBD11-OT1, MTND1P15, BANP, SLC15A5, ARHGDIA, RP11-712B9.5, NIFKP7, GALR3,
YBX1P4, CSAG4, ADIG, RPSAP26, MTCO2P22, CEBPA, DNMT3L, MBD1, TRIM60P19, CTC-505O3.1, RBBP4P5, U40455.1, UPK3BP1, NOC2LP1, RP11-571M6.15, NYX, RGS14, RP11-350E12.5, MAPK6P4, ADGRD1, KEAP1, ZRSR2P1, TRHR, MTND5P16, RP11-550C4.4,
IGHVIV-44-1, CACNA1S, PTGES3P3, RP5-854E16.2, MKRN4P, TMX2-CTNND1, RP11-54F2.1, MTCO1P48, RP11-54I5.1, P2RY11, FOXE3, SNX19P2, ESPN, CPA1, CEL, RP11-598D12.4, RP1-319M7.2, CTAGE12P, RP1-95L4.2, EGLN1P1, SIPA1L3, RP5-1061H20.3, SYNGR3, PFN1P9, COX6A1P2,
SAP25, TNRC18P2, SNPH, CARD14, AC098828.3, GAPDHP41, LRRC15, AC003006.7, RWDD4P2, LSR, SEPHS1P1, ZNF676, NKX2-1, RP5-1052I5.2, RP11-447L10.1, EIF3LP3, SLC25A5P3, SRP72P1, AC004754.3, VDAC1P7, RP3-336K20__B.2, RP11-385M4.3, RP5-1057J7.1, NDUFA5P11, AL034550.1
